Compound: PD183083
Species: Homo sapiens
Database: Probes & Drugs

Targets (5):
- HTR2A (5-hydroxytryptamine receptor 2A): biochemical pActivity 5.88
- ADRA2B (adrenoceptor alpha 2B): biochemical pActivity 4.97
- ADRA2C (adrenoceptor alpha 2C): biochemical pActivity 4.97
- HTR2C (5-hydroxytryptamine receptor 2C): biochemical pActivity 5.68
- ADRA2A (adrenoceptor alpha 2A): biochemical pActivity 4.97
